regulation of cytokine activity (GO:0060300)
Mus musculus, miEAA, GO Annotations indirect mature

microRNAs (4):
mmu-miR-425-5p, mmu-miR-15a-5p, mmu-miR-340-5p, mmu-miR-301b-3p
